Gene set: MP_EAR_INFLAMMATION
Species: Mus musculus
Database: MSigDB 2026.2.Mm, Mammalian Phenotype Ontology
Description: local accumulation of fluid, plasma proteins and leukocytes in the ear
Exact source: MP:0001849

Members (41):
Idua, Wdr1, Chd7, Celsr1, Pla2g3, Lmna, Bpifa1, Kif27, Lamc2, Trp73, Ctnnb1, Eya4, Dpcd, Nisch, Fbxo11, Il22, Rpl38, Phex, Tgif1, Mecom, Kcna1, Tubb4b, Enpp1, Vdr, Sh3pxd2b,
Isl1, Stk36, E2f4, Fgfr1, Naglu, Chchd10, Cby1, Tbx1, Dnah5, Pstpip2, Sall4, Muc5b, Ulk4, Jak1, Ttll1, Rag1
